Organism: Caenorhabditis elegans
Source: Gene Ontology annotations
Aspect: biological process
Evidence codes: IBA biological aspect of ancestor

Genes annotated directly (1):
- dhod-1 (Dihydroorotate dehydrogenase (quinone), mitochondrial): involved in, IBA

Further genes annotated to more specific terms (11):
- F19B6.1 (Phosphoribosyltransferase domain-containing protein;Uridine kinase)
- F40F8.1 (UMP-CMP kinase;UMP-CMP kinase 2)
- B0001.4 (putative uridine-cytidine kinase;uridine/cytidine kinase)
- umps-1 (Orotidine 5'-phosphate decarboxylase)
- upp-1 (Uridine and thymidine phosphorylase)
- C29F7.3 (UMP-CMP kinase 1)
- F38B2.4 (Adenylate kinase isoenzyme 1)
- ctps-1 (CTP synthase)
- R12E2.11 (Orotate phosphoribosyltransferase)
- pyr-1 (Glutamine-dependent carbamoyl-phosphate synthase)
- ndk-1 (Nucleoside diphosphate kinase)

GO term: pyrimidine ribonucleotide biosynthetic process
The chemical reactions and pathways resulting in the formation of a pyrimidine ribonucleotide, a compound consisting of nucleoside (a pyrimidine base linked to a ribose sugar) esterified with a phosphate group at either the 3' or 5'-hydroxyl group of the sugar.
Identifier: GO:0009220
Synonyms: pyrimidine ribonucleotide anabolism; pyrimidine ribonucleotide biosynthesis; pyrimidine ribonucleotide formation; pyrimidine ribonucleotide synthesis
Parent terms: is a pyrimidine nucleotide biosynthetic process; is a pyrimidine ribonucleotide metabolic process; is a ribonucleotide biosynthetic process
Child terms with annotated genes: UMP biosynthetic process (7); UDP biosynthetic process (3); UTP biosynthetic process (1); CTP biosynthetic process (4); CMP biosynthetic process (2); pyrimidine ribonucleotide salvage (4); CDP biosynthetic process (2)
